Disease: Diverticular Diseases
Species: Homo sapiens
Database: Comparative Toxicogenomics Database
Identifier: MESH:D000076385

Marker or mechanism genes (13):
- ABO (ABO, alpha 1-3-N-acetylgalactosaminyltransferase and alpha 1-3-galactosyltransferase): PMID 30177863
- ARHGAP15 (Rho GTPase activating protein 15): PMID 28585551, 30177863
- BMPR1B (bone morphogenetic protein receptor type 1B): PMID 30177863
- COLQ (collagen like tail subunit of asymmetric acetylcholinesterase): PMID 28585551
- ELN (elastin): PMID 30177863
- ETFA (electron transfer flavoprotein subunit alpha): PMID 30177863
- FADD (Fas associated via death domain): PMID 30177863
- GPR158 (G protein-coupled receptor 158): PMID 30177863
- GTPBP1 (GTP binding protein 1): PMID 30177863
- ISL2 (ISL LIM homeobox 2): PMID 30177863
- NALF1 (NALCN channel auxiliary factor 1): PMID 30177863
- SEM1 (SEM1 26S proteasome subunit): PMID 30177863
- SLC35F3 (solute carrier family 35 member F3): PMID 30177863
